catecholaminergic polymorphic ventricular tachycardia 3
Homo sapiens, Rat Genome Database disease ontology annotations

A catecholaminergic polymorphic ventricular tachycardia that is characterized by early onset mortality and has material basis in variation in the chromosomal region 7p22-p14.

Identifier: DOID:0060677
Synonyms: CPVT3; CVPT3; TECRL-RELATED CONDITION; TECRL-RELATED DISORDERS
Parent terms: is a catecholaminergic polymorphic ventricular tachycardia
Evidence codes: IAGP association of genotype and phenotype

Genes annotated directly (1):
- TECRL (trans-2,3-enoyl-CoA reductase like): IAGP from ClinVar; IAGP from OMIM; IAGP from ClinVar PMID:17666061; 1 more
